Organism: Mus musculus
Source: miEAA, miRWalk GO mature

microRNAs (16):
- mmu-miR-136-5p
- mmu-miR-149-5p
- mmu-miR-15a-5p
- mmu-miR-17-5p
- mmu-miR-181a-5p
- mmu-miR-223-3p
- mmu-miR-24-3p
- mmu-miR-26a-5p
- mmu-miR-324-3p
- mmu-miR-340-5p
- mmu-miR-34b-5p
- mmu-miR-362-5p
- mmu-miR-425-5p
- mmu-miR-541-5p
- mmu-miR-7b-5p
- mmu-miR-9-5p

microRNA set: GO0033365 protein localization to organelle
